Organism: Homo sapiens
Source: Alliance of Genome Resources disease annotations
Evidence codes: IAGP association of genotype and phenotype; IDA direct assay; IEA electronic annotation; IEP expression pattern

Associated genes (30):
- CBS (cystathionine beta-synthase): marker via orthology, IEA based on Cbs (Rno)
- REG1B (regenerating family member 1 beta): marker via orthology, IEA based on Reg1a (Rno)
- CA1 (carbonic anhydrase 1): implicated, IDA PMID:12806141
- REG3A (regenerating family member 3 alpha): implicated via orthology, IEA based on Reg3b (Rno)
- IL1B (interleukin 1 beta): implicated, IDA PMID:22173919
- NGFR (nerve growth factor receptor): marker, IEP PMID:12741461
- NGF (nerve growth factor): marker via orthology, IEA based on Ngf (Rno)
- CA2 (carbonic anhydrase 2): implicated, IDA PMID:12806141
- IFNG (interferon gamma): marker via orthology, IEA based on Ifng (Rno)
- COL1A1 (collagen type I alpha 1 chain): implicated via orthology, IEA based on Col1a1 (Rno)
- RNF2 (ring finger protein 2): marker, IEP PMID:19585519
- REG1A (regenerating family member 1 alpha): marker via orthology, IEA based on Reg1a (Rno) | marker, IEP PMID:3147713
- DLL1 (delta like canonical Notch ligand 1): marker, IEP PMID:17114010
- TGFB1 (transforming growth factor beta 1): marker via orthology, IEA based on Tgfb1 (Rno)
- APOA4 (apolipoprotein A4): marker, IEP PMID:11555832
- CFTR (CF transmembrane conductance regulator): implicated, IAGP PMID:22427236; IAGP
- CTRC (chymotrypsin C): implicated, IAGP PMID:22427236; IAGP
- PRSS2 (serine protease 2): implicated, IAGP
- SMO (smoothened, frizzled class receptor): marker via orthology, IEA based on Smo (Rno)
- JAG1 (jagged canonical Notch ligand 1): marker, IEP PMID:17114010
- REG3G (regenerating family member 3 gamma): implicated via orthology, IEA based on Reg3b (Rno)
- CYGB (cytoglobin): marker via orthology, IEA based on Cygb (Rno)
- BAD (BCL2 associated agonist of cell death): marker via orthology, IEA based on Bad (Rno)
- NQO1 (NAD(P)H quinone dehydrogenase 1): marker via orthology, IEA based on Nqo1 (Rno)
- AGER (advanced glycosylation end-product specific receptor): marker, IEP PMID:31870801
- BMI1 (BMI1 proto-oncogene, polycomb ring finger): marker, IEP PMID:19585519
- SPINK1 (serine peptidase inhibitor Kazal type 1): marker via orthology, IEA based on Spink1 (Rno) | implicated, IAGP PMID:10835640; IAGP PMID:22427236; IAGP
- PTCH1 (patched 1): marker via orthology, IEA based on Ptch1 (Rno)
- GLI1 (GLI family zinc finger 1): marker via orthology, IEA based on Gli1 (Rno)
- PRSS1 (serine protease 1): implicated, IAGP PMID:22427236; IAGP

Further genes annotated to more specific terms (1):
HLA-DQB1

Disease: chronic pancreatitis
A pancreatitis that is characterized by long-term inflamation of the pancreas.
Identifier: DOID:0051065
Parent terms: is a pancreatitis
Child terms with annotated genes: autoimmune pancreatitis (2)
